double-strand break repair via homologous recombination
Saccharomyces cerevisiae S288C, Gene Ontology annotations

The error-free repair of a double-strand break in DNA in which the broken DNA molecule is repaired using homologous sequences. A strand in the broken DNA searches for a homologous region in an intact chromosome to serve as the template for DNA synthesis. The restoration of two intact DNA molecules results in the exchange, reciprocal or nonreciprocal, of genetic material between the intact DNA molecule and the broken DNA molecule.

Identifier: GO:0000724
Synonyms: HDR; homologous recombinational repair; homology-directed repair; HRR; Rad51-dependent recombinational repair; Rhp51-dependent recombinational repair
Parent terms: is a recombinational repair; is a double-strand break repair
Child terms with annotated genes: double-strand break repair via break-induced replication (62); double-strand break repair via synthesis-dependent strand annealing (17); replication-born double-strand break repair via sister chromatid exchange (14)
Aspect: biological process
Evidence codes: IBA biological aspect of ancestor; IDA direct assay; IEA electronic annotation; IGI genetic interaction; IMP mutant phenotype; NAS non-traceable author statement; TAS traceable author statement

Genes annotated directly (31):
- BRE1 (E3 ubiquitin-protein ligase BRE1): involved in, IGI with RAD50 PMID:16783014
- CHD1 (chromatin-remodeling ATPase CHD1): involved in, IMP PMID:34520455
- CST9 (SUMO ligase CST9): involved in, IDA PMID:23593021; IMP PMID:23593021
- CTF18 (Ctf18p): involved in, IMP PMID:17636314
- ELG1 (Elg1p): involved in, IMP PMID:17170004
- ESC2 (Esc2p): involved in, IGI with RAD51 PMID:19158388; IGI with SHU1 PMID:19158388; IGI with MPH1 PMID:19158388; IGI with SGS1 PMID:19158388; 1 more
- KRE29 (Smc5-Smc6 complex subunit KRE29): involved in, NAS PMID:16793545
- MMS21 (SUMO ligase MMS21): involved in, NAS PMID:16793545; IEA; IBA
- MUS81 (Mus81p): involved in, IEA
- NSE1 (Smc5-Smc6 complex subunit NSE1): involved in, NAS PMID:16793545; IBA
- NSE3 (Smc5-Smc6 complex subunit NSE3): involved in, NAS PMID:16793545
- NSE4 (Smc5-Smc6 complex subunit NSE4): involved in, NAS PMID:16793545
- NSE5 (Smc5-Smc6 complex subunit NSE5): involved in, NAS PMID:16793545
- PPH3 (phosphoprotein phosphatase PP4 catalytic subunit PPH3): involved in, IGI with PTC3 PMID:21135129; IGI with PTC2 PMID:21135129; IBA
- RAD51 (recombinase RAD51): involved in, TAS PMID:10422536; IDA PMID:7634335; IEA
- RAD52 (recombinase RAD52): involved in, IMP PMID:17096599; IMP PMID:24190138; IEA; IBA
- RAD6 (E2 ubiquitin-conjugating protein RAD6): involved in, IGI with RAD9 PMID:16783014
- RFA1 (replication factor A subunit protein RFA1): involved in, IGI with SPO11 PMID:9679065; IBA
- RFA2 (Rfa2p): involved in, IGI with SPO11 PMID:9679065; IBA
- RFA3 (Rfa3p): involved in, IGI with SPO11 PMID:9679065
- RMI1 (Rmi1p): involved in, IDA PMID:22885009
- RSC2 (Rsc2p): involved in, IMP PMID:16024655
- RTT105 (Rtt105p): involved in, IMP PMID:34140406
- SGS1 (ATP-dependent DNA helicase SGS1): involved in, IGI with SHU1 PMID:19158388; IGI with MPH1 PMID:19158388; IGI with ESC2 PMID:19158388; IMP PMID:19158388; 3 more
- SMC5 (DNA repair ATPase SMC5): involved in, NAS PMID:16793545; IBA
- SMC6 (DNA repair protein SMC6): involved in, NAS PMID:16793545; IMP PMID:16892052; IBA
- SNF5 (Snf5p): involved in, IMP PMID:16024655
- TOP3 (DNA topoisomerase 3): involved in, IDA PMID:22885009
- YKU70 (ATP-dependent DNA helicase YKU70): involved in, IMP PMID:11016833
- YKU80 (ATP-dependent DNA helicase YKU80): involved in, IMP PMID:11016833
- ZIP1 (Zip1p): involved in, IMP PMID:23593021

Genes annotated directly: involved in, IBA (11):
- DUF1 (Duf1p)
- MEC3 (Mec3p)
- MMS22 (Mms22p)
- MRE11 (MRX complex nuclease subunit)
- RAD1 (ssDNA endodeoxyribonuclease RAD1)
- RAD59 (Rad59p)
- RDH54 (DNA-dependent ATPase RDH54)
- REV3 (DNA-directed DNA polymerase)
- SEM1 (proteasome regulatory particle lid subunit SEM1)
- SLX1 (endonuclease)
- ULS1 (translocase ULS1)

Complexes and other annotated entities (4):
- Nuclear mitotic cohesin complex: involved in, IDA PMID:39482358
- RecQ helicase-Topo III complex: involved in, IDA PMID:22885009
- SCC2-SCC4 cohesin loader complex: involved in, IDA PMID:39482358
- SMC5-SMC6 SUMO ligase complex: involved in, NAS PMID:16793545

Further genes annotated to more specific terms (83):
ADA2 AHC1 ARP1 BFA1 BUB1 BUB2 BUB3 CBF1 CDC45 CDC7 CSM2 CTF4 CTI6 DMC1 DOA1 DOT1 DOT6 DPB11 EAF1 ECM11 HST3 HST4 IRC20 IRC4 IRC9
JNM1 LRS4 MAD2 MCD1 MCM10 MCM2 MCM3 MCM4 MCM5 MCM6 MCM7 MEI5 MPH1 NUM1 NUP188 PDR10 PHO85 PIF1 POL32 PSF1 PSF2 PSF3 PSY3 RAD54 RAD55
RAD57 RPD3 RTT109 SAE2 SAE3 SAP30 SCC2 SDC1 SHU1 SHU2 SLD2 SLD3 SLD5 SLG1 SLT2 SLX4 SMC3 SNF12 SNF6 SNF8 SOK2 SRS2 TAH11 UME1 VAM7
VPS1 VPS20 VPS25 VPS28 VPS3 VPS4 VPS41 WSS1
